# Keratoderma, Palmoplantar, Epidermolytic

Organism: Homo sapiens
Source: DisGeNET, all sources
Class: Disease or Syndrome

Score 0.3 or more (3):
- KRT9 (keratin 9)
- KRT1 (keratin 1)
- KRT16 (keratin 16)

Score 0.1 to 0.3 (1):
TGM1

Score below 0.1, mostly text-mined (3):
GJB2, KLKB1, KRT15

UMLS: C1721006
